GATA6 (GATA binding protein 6)
Homo sapiens, ChEA3 tissue library, fibroblast

Content: genes co-expressed with the factor in samples of this tissue

Co-expressed genes (300):
GATA4, SOX17, EOMES, DIO3, CCKBR, RP11-40A7.2, CXCR4, HTR1E, CLVS2, SORCS1, CALCR, FOXA2, CER1, FGF17, KEL, SEMA3E, ROR2, DACT2, LHX1, FZD5, COL9A2, ALPK3, CNGA4, GSC, ANKRD6,
LEFTY2, FAM184A, NPPB, MMP15, TBX20, RASSF10, EVX1, VWF, LEFTY1, SHISAL2B, SLC5A9, FGFR3, PLXNA2, APOE, PDE10A, TRABD2B, VCAN, OTX2, KCNH8, LRRC37A12P, MARCHF11, RP11-415I12.2, COL4A4, EDA, COL4A6,
ITLN2, GATA3, TMEM121B, AMHR2, COL4A1, DEPTOR, B4GALNT3, COL6A4P2, MACROH2A2, SLCO2A1, MYRF, NOTUM, SHC2, SYNPO, TSPEAR, ENTREP2, CPSF1P1, FBN3, KRT8, FZD4, NUDT4, VWFP1, FZD8, NALF2, CABS1,
PLPPR3, RP11-53M11.5, PIK3R5, CNTNAP2, ARHGEF16, BMP6, COL4A2, RP11-655M14.4, SLC2A3, TRPM2, COL2A1, BAMBI, LAMA1, CAMSAP3, MYO3A, EDIL3, IHH, FREM1, LGR5, WT1, ERBB4, RPRM, MYH13, ATP12A, ABCA8,
COL22A1, SFRP5, MNX1, RAB17, COL4A3, MERTK, MYL7, CDH2, CYP4X1, ADAMTS12, ARHGAP40, DYSF, C5orf46, HHIP, CFH, DLK1, GTF2IP4, TSPAN8, LRRC3, DACT1, MYH10, CDKN2B, PNMA2, FOXS1, SPOCK1,
CCDC177, APOC1, GATA5, FCER1A, C3, COL23A1, SEL1L3, COL9A3, EFEMP1, GRIK3, ADAMTS10, ITGAV, KLHL14, SP5, CDH11, STK38L, JAG1, VEGFA, LAPTM4B, MN1, VIPR1, JAKMIP1, COCH, CD244, BMX,
MELTF, PLXDC2, MSC, PGM1, LRRN4, IQCF5, TMEM88, PRTG, PROS1, DMD, ABCA9, DSCAM, RP11-758I14.3, GPR158, CACNA2D1, CDH5, BAHCC1, MTND5P1, SLC1A1, KRT7, PDLIM3, WFDC2, PCDH10, OVCH2, AQP5,
HSPG2, PAPPA, TSKU, BPIFA1, KCNK12, CCDC80, SEZ6L, TMEM132C, HEG1, C1QTNF1, AFAP1, BHLHE40, PRR15, ALDH1A2, RGS4, SPARC, KCNG1, NOTCH3, AGL, NMNAT1P3, CMAHP, PKHD1L1, UBE2U, SOFU1, TGFB2,
BGN, FOXI1, SFRP4, MICAL2, TMC3, MFAP5, C7, FOXJ1, ZSWIM5, POSTN, PKP2, CSF2RB, IGFBP7, CDH13, CYP26A1, ALG2, KLF8, PCDHB4, ATP11A, RGS5, RTN4RL1, EFNA2, HAPLN1, MGP, COXFA4L2,
CLTRN, KSR1, SLC39A8, LRRTM1, SORBS2, LRIG3, MEDAG, FNDC3B, ARSB, MYCT1, CLSTN3, AHR, RP11-757F18.3, CPE, RP13-346H10.2, GJA4, ITM2B, PORCN, PLXNA4, INHBA, KDM6B, MSGN1, PLCXD3, CELSR1, GDF6,
SACK1H, C2CD4C, PLSCR4, TNS1, LLNLF-173C4.1, CREG1, KCTD15, UNC5C, TRAV39, APLNR, NFIB, CCDC42, PPFIBP2, COL5A1, SLC22A23, CFC1, TNFRSF11A, HMCN1, SMAD6, PAPPA2, CCNYL1, WNT8A, PLCL1, TLR4, GALNT1,
NODAL, AL590763.16, RAPH1, GRB10, MAP3K7CL, CD200, ZBTB45P2, FLRT3, GPC6, TINAGL1, ADAMTS7, SERPINA3, KCTD16, SLC6A4, PRAG1, LMO2, BMP7, HAND1, SESTD1, MMP23B, MATN3, NECTIN2, ZAP70, FBN1, NCOA7
